Gene list: TG(24:1(15Z)/24:1(15Z)/o-18:0)
Species: Homo sapiens
Database: Harmonizome dataset HMDB Metabolites of Enzymes
Link: http://www.hmdb.ca/metabolites/HMDB52156
Set type: metabolite
Association: protein-metabolite associations by manual literature curation
Measurement: association by literature curation

Genes (34):
P4HB, SLC27A1, PNPLA4, APOA4, APOC3, LIPE, MOGAT3, LIPG, CEL, MGLL, CETP, PLB1, PNPLA3, CD36, APOA5, CPT1A, DGAT2, MTTP, CES1, LIPC, MOGAT1, CPT2, PNLIP, MOGAT2, LPL,
APOE, LIPF, APOB, PNLIPRP1, PNLIPRP2, APOA1, LIPA, CPT1B, DGAT1
